RNA polymerase III general transcription initiation factor activity
Gallus gallus, Gene Ontology annotations

A general transcription initiation factor activity that contributes to transcription start site selection and transcription initiation of genes transcribed by RNA polymerase III. Factors required for RNA polymerase III transcription initiation include TFIIIA, TFIIIB and TFIIIC. RNA polymerase III transcribes genes encoding short RNAs, including tRNAs, 5S rRNA, U6 snRNA, the short ncRNA component of RNases P, the mitochondrial RNA processing (MRP) RNA, the signal recognition particle SRP RNA, and in higher eukaryotes a number of micro and other small RNAs, though there is some variability across species as to whether a given small noncoding RNA is transcribed by RNA polymerase II or RNA polymerase III.

Identifier: GO:0000995
Synonyms: RNA polymerase III general initiation factor activity
Parent terms: is a general transcription initiation factor activity
Aspect: molecular function
Evidence codes: IBA biological aspect of ancestor; IEA electronic annotation; ISS sequence or structural similarity

Genes annotated directly (5):
- SNAPC4 (small nuclear RNA activating complex polypeptide 4): enables, IEA
- BRF1 (BRF1, RNA polymerase III transcription initiation factor 90 kDa subunit): enables, IBA
- TBP (TATA-box binding protein): enables, ISS; IEA
- GTF3C6 (general transcription factor IIIC subunit 6): enables, IEA
- LOC121111906 (general transcription factor 3C polypeptide 4): enables, IEA

Genes annotated directly: enables, IBA; IEA (4):
- GTF3C3 (general transcription factor IIIC subunit 3)
- GTF3C2 (general transcription factor IIIC subunit 2)
- GTF3C5 (general transcription factor IIIC subunit 5)
- GTF3C1 (general transcription factor IIIC subunit 1)
